# lip

Organism: Homo sapiens
Source: Harmonizome dataset TISSUES Text-mining Tissue Protein Expression Evidence Scores
Set type: tissue
Association: protein-tissue associations from automated text-mining of biomedical literature
Measurement: association by text-mining

Either of two fleshy folds that surround the mouth in humans and many other vertebrates and are the organs of human speech. (BRENDA Tissue and Enzyme Source Ontology, BTO_0001647)

Genes (59):
- LIPI (lipase I)
- PCBP4 (poly(rC) binding protein 4)
- ECM1 (extracellular matrix protein 1)
- NDUFB1 (NADH:ubiquinone oxidoreductase subunit B1)
- PHF19 (PHD finger protein 19)
- CDIPT (CDP-diacylglycerol--inositol 3-phosphatidyltransferase)
- AK6 (adenylate kinase 6)
- VTA1 (vesicle trafficking 1)
- KIR2DL3 (killer cell immunoglobulin like receptor, two Ig domains and long cytoplasmic tail 3)
- LIAS (lipoic acid synthetase)
- KIR2DL1 (killer cell immunoglobulin like receptor, two Ig domains and long cytoplasmic tail 1)
- NUDT3 (nudix hydrolase 3)
- MPEG1 (macrophage expressed 1)
- INF2 (inverted formin 2)
- HES2 (hes family bHLH transcription factor 2)
- THEM4 (thioesterase superfamily member 4)
- PMP2 (peripheral myelin protein 2)
- CAT (catalase)
- GJB2 (gap junction protein beta 2)
- SAMHD1 (SAM and HD domain containing deoxynucleoside triphosphate triphosphohydrolase 1)
- LGALS3BP (galectin 3 binding protein)
- DHODH (dihydroorotate dehydrogenase (quinone))
- NPEPPS (aminopeptidase puromycin sensitive)
- LPO (lactoperoxidase)
- LIPG (lipase G, endothelial type)
- LIPC (lipase C, hepatic type)
- GAPDH (glyceraldehyde-3-phosphate dehydrogenase)
- GZMM (granzyme M)
- PTMS (parathymosin)
- C4A (complement C4A (Chido/Rodgers blood group))
- CYP20A1 (cytochrome P450 family 20 subfamily A member 1)
- KRT10 (keratin 10)
- ERCC1 (ERCC excision repair 1, endonuclease non-catalytic subunit)
- PORCN (porcupine O-acyltransferase)
- NME1-NME2 (NME1-NME2 readthrough)
- FBL (fibrillarin rRNA 2'-O-methyltransferase)
- CRYZ (crystallin zeta)
- BIRC5 (baculoviral IAP repeat containing 5)
- DSP (desmoplakin)
- ARSH (arylsulfatase family member H)
- FLNA (filamin A)
- NME2 (NME/NM23 nucleoside diphosphate kinase 2)
- PI3 (peptidase inhibitor 3)
- FBLL1 (fibrillarin like rRNA 2'-O-methyltransferase 1)
- LYVE1 (lymphatic vessel endothelial hyaluronan receptor 1)
- PLEK (pleckstrin)
- NEUROD1 (neuronal differentiation 1)
- TRIM37 (tripartite motif containing 37)
- MMD (monocyte to macrophage differentiation associated)
- TPH1 (tryptophan hydroxylase 1)
- MSH2 (mutS homolog 2)
- TPO (thyroid peroxidase)
- IVL (involucrin)
- CALM3 (calmodulin 3)
- HRAS (HRas proto-oncogene, GTPase)
- CALM2 (calmodulin 2)
- CALM1 (calmodulin 1)
- KRT14 (keratin 14)
- TP53 (tumor protein p53)
